Organism: Homo sapiens
Source: Harmonizome
Statements describing functions of genes distilled from biomedical publications

MLANA, PMEL (gp100expressing)
DRD4, SLC6A4 (insecurity)
FGG, GPR39, HRG, RO60 (zn2dependent)
MRC2, PLA2G6, PLAUR, PPP1CA, PPP1R8 (compass)
HMGA2, NOS3 (vasorum)
HYAL1, HYAL3, NAA80 (fus2)
TNNI3, TNNI3K (iinteracting)
MEF2A, RIPPLY2 (amphioxus)
HBG1, HDAC3, NCOR1 (rb7)
PODXL, SELE, SELL (elselectin)
CD209, CLEC4M (lsignmediated)
HIF1A, VEGFA (monoxode)
CD40, CXCL5 (telling)
HRAS, PDE6D (khras)
CDKN2A, KIT (lowpolysomy)
CASP3, CD44, EGFR, ERBB2, IGF1R, SLC2A1 (tracers)
EGFR, ERBB2 (perbb2)
EFCAB6, PARK7 (dj1binding)
HOXA5, HTR1B, MMP9, VEGFA (corelates)
FANCD2, FANCI (dnastimulated)
ITGA3, ITGA5, ITGB1, ITGB4, MMP2 (intergrin)
ARHGDIB, IRF4, PTPN22, SKAP2 (lymphoidspecific)
FGFR4, MAP3K5, MAP3K9, PAK5 (map3k9; mitogen-activated protein kinase kinase kinase 9.  (NCBI Entrez Gene Database, 4293))
DCBLD2, MUC4, TFAP2A, TFAP2C (ap2a)
CDA, GATA1 (cdasf)
LYPD1, NF2, PTEN (phts)
ANXA1, DYSF, TRIM72 (overstretch)
ATP2B1, ATP2C1, CYP2E1, HIF1A, VEGFA (dependencies)
DNMT3A, DNMT3L (dnmt3a2)
BMAL2, CLOCK, PER2 (reemphasizes)

Collection: GeneRIF Biological Term Annotations
